lipid translocation
Macaca mulatta, Gene Ontology annotations

The translocation, or flipping, of lipid molecules from one monolayer of a membrane bilayer to the opposite monolayer.

Identifier: GO:0034204
Synonyms: intramembrane lipid transfer
Parent terms: is a lipid transport; is a regulation of membrane lipid distribution
Child terms with annotated genes: glycolipid translocation (1); phospholipid translocation (47); sphingolipid translocation (2)
Aspect: biological process
Evidence codes: IEA electronic annotation

Genes annotated directly: involved in, IEA (20):
ABCA2, ABCA7, ATP10A, ATP10B, ATP10D, ATP11A, ATP11B, ATP11C, ATP8A1, ATP8A2, ATP8B2, ATP8B4, ATP9A, ATP9B, MFSD2A, PCTP, PITPNA, PITPNB, PITPNM1, PITPNM2

Further genes annotated to more specific terms (34):
ABCA1, ABCA4, ABCB1, ABCB4, ABCC1, ANO3, ANO4, ANO5, ANO6, ANO7, ATG9A, ATG9B, ATP8B1, ATP8B3, CDC50A, CDC50B, LOC100425888, LOC715778, P2RX7, PLSCR1, PLSCR2, PLSCR3, PLSCR4, PLSCR5, RFT1,
SERINC3, SERINC5, SLC66A2, TRPC5, VDAC2, VMP1, XKR4, XKR7, XKR8
